Gata6 (GATA binding protein 6) (part 1 of 2)
Mus musculus, TFLink, small- and large-scale evidence

Targets (5211):
Pacc1, Appl1, Trip11, Ldha, Flvcr1, Klhdc3, Nrip3, 3110070M22Rik, Syvn1, Pear1, Taok1, Sgpl1, Gid8, Sirt6, Ppp1cc, Zfp146, Ddx3x, Sema4b, Napa, Bag3, Or1o3, Cox20, Psmg1, Trim6, Spsb1,
Evi5l, Ano1, Ccdc186, Mrpl23, Tek, Map1lc3b, Lmna, Cgrrf1, Kpna6, Surf6, Wdr81, Cdh15, Pcgf1, Zkscan6, Nr4a3, Zscan20, Spdya, Rccd1, Marchf5, Gfm1, Actr2, Bach2, Psat1, Uhrf1, Ccdc191,
Dram1, Pof1b, Ccdc174, Ywhae, Cdc40, Afg1l, Ift20, Septin2, Wdr3, Emp3, Rmi2, Ell2, Pde4dip, Fscn1, Dusp7, Tnip1, Oxsm, Kif2a, Rnf112, Zyg11b, Wwp2, Clptm1l, Snrpn, Hira, Cers2,
Ttc23, Lefty1, Ppif, Nfe2l2, Efna3, Mplkip, Uqcc4, Rac1, Tshz2, Septin7, Csnk1g1, Ttll12, Cad, Yars1, Frg1, 9130230L23Rik, Clca3a2, Cenpo, Zfp872, Puf60, Rab27b, Prim1, Fam76a, Adgra2, Arl6ip1,
Plcd3, Serac1, Atg13, Pcgf2, Asap1, Rgs13, Egfl7, Lep, Derl1, Cyb5d2, 1700028K03Rik, Tomm7, Ryk, Sec23a, Scarb2, Mmp27, Acad8, Pecam1, Gpcpd1, Rpl10, Trim32, Cers6, Prss55, Tubgcp6, Htatip2,
Nucb1, Cpsf4l, Coasy, Ptpn5, Med13l, Dmwd, Lhfpl2, Mrpl38, Ttc39c, Hoxb3, Ercc4, E2f4, Otub1, A730061H03Rik, Cish, Pten, Fam151a, Prmt7, Ccdc102a, Itsn1, Dpp8, Tle5, Map2k1, Defb14, Ppp1r36dn,
Tff2, Glmp, Mcrs1, Chmp7, Pofut1, Tnfaip3, Cactin, Cops8, Trpm1, Mcrip2, Pi4k2b, Fhl2, Rpl14, Brme1, Gm4861, 2310057M21Rik, Fn3krp, Rps14, Hbb-y, Plekha7, Adgrl4, Pomp, Ccne1, Shld2, Serpinb11,
Katna1, Flcn, Phf14, Lrsam1, Plin3, Idh1, Rpl35, Dipk2a, B230307C23Rik, Qtrt2, Tyw3, Atg14, Htra2, Clcf1, Paip2b, Taf12, Racgap1, Tlcd2, Nvl, Clic3, Zbtb11, Fbxo16, Phf5a, Rnd3, Psma2,
Usp18, Mpg, Lrch4, Igf2bp1, Rexo1, Spata45, Dnajc28, Notch3, Plec, Rps18, Msto1, Htra1, Emsy, Gnaq, Xrcc4, Mettl9, Prkaca, Slc23a3, Myo19, Rgs10, Lactb2, Fetub, Usp22, Syngap1, Adamts6,
Hs3st3a1, Coq7, Rtca, Iba57, Sec24d, Rgsl1, Pgls, Slc11a2, Tmem35b, Vrk3, Adk, Amdhd2, Arhgef16, Ptges, Trit1, Gdf9, Tmem38a, Orc2, Nectin1, Kat14, Ap1b1, Gbp5, Cnga1, Amotl1, Grm8,
Loxl4, Naaa, Prxl2a, Smad4, Irf2, Papola, Mapk14, Ten1, Arl4a, Tedc2, Drg2, Atp5f1e, Smo, Ubxn1, Cdc50a, Maml1, Hmga2, Slc9a8, Cep95, Hs6st1, Nfatc2, Csnk1d, Dimt1, Pde8b, Gm26920,
Lrrc8e, Btg1, Tm6sf1, Rad51, Qdpr, Kazn, Pacsin2, Nanp, Scel, Fbxl20, Sde2, Fam169a, Zfp868, Sass6, Icam4, Arfgap2, Igsf5, Fbxl8, Fcgr2b, Ppp1r12b, Rap1gds1, Stxbp4, Brca1, Dlg1, Ism2,
Rcn3, Ykt6, Tmbim6, Psmf1, Cpa2, Ppp1r2, Klf2, Ecd, Ier2, Wasl, Antkmt, Bloc1s3, Slc13a4, H2ac23, Srpk2, Rhob, Ywhaz, Ndufa13, Tsc22d4, Cstdc5, Trim35, Senp2, Eefsec, Pkp4, Lhpp,
Limk2, Gp5, Ddah1, Arpc5l, Dcph1, Trip4, Hsp90b1, St13, Slc37a3, Zfp953, Derl3, Tmem165, Sipa1l2, Mphosph8, Gpank1, Lrrc14b, Scrn3, Add3, Dnajb6, Appl2, Nf2, Dnah11, Ints8, C1qbp, Rps23rg1,
Denr, Nfya, Pdzk1, Rnf181, Smim3, Kcmf1, Sez6, Atp6v0c, Ranbp9, Pdzd8, Max, Hamp2, Nphp1, Gja1, Rps6kc1, Sycn, Nmnat2, Rngtt, Cpsf1, Ivl, Phf23, Wdr93, Sptssb, Serpinb6b, Cab39l,
Hoxb2, Shkbp1, Spidr, Zfp37, Gpr179, Tmod1, Hdgf, Rsrc2, Dnm3, Suclg1, Poc5, Aldh1l2, Ankrd2, Rnf149, Ddx50, Pdcd5, Man2a2, Ciao2b, Spata7, Slfn9, Nt5c3, Klhdc4, Prcp, Pxk, Fbxo38,
Zic1, Spopl, Cadm4, Bptf, Styxl1, Slc4a8, Irag2, Pdpk1, Ino80e, Aoc1, Smpd4, Stoml1, Chst15, Akr1b1, Tgfbr3, Chst4, Utp6, Zfp524, Parl, Eftud2, Zcchc4, Abcb9, Mrtfb, Pdk3, Baalc,
Marchf8, Casp14, Mrpl14, Bag6, Ndufa5, St7l, Rwdd2a, Pradc1, Lztr1, Prdx1, Rnf19b, Plxna2, Lipk, Spns1, Rad52, Hyal4, Lrrc66, Gtf3c6, Kif14, Nup35, Tmod3, Neil1, Ptprz1, Nr5a2, Ap2m1,
Kdm4c, Cept1, Hspd1, Cyp3a13, Naa38, Sfrp5, Plxnb2, Napepld, Ptprq, Xcl1, BC029722, Stmn1, Atxn7l3b, Gm16253, Dnttip2, Mvk, Spop, Ypel5, Hsp90ab1, Pcgf5, Zfp513, Zbtb6, Tfrc, Nlrp6, Wnt2,
Eeig1, Mrpl45, Supt7l, Tspoap1, Upf3b, Rbm15b, Myadml2, Ptms, Niban2, Lrrc45, Xrcc5, Miga1, Klrb1b, Adgrf4, Asb10, Setd3, Nudt13, Zfp516, Sptan1, Tmcc2, Pet117, Tmf1, Smndc1, Calm2, Gdnf,
Psma1, Cryab, Igf2bp2, Kpna2, Ubap2l, Cog4, Zfp511, Bltp3a, Meis1, Prmt5, Polr1h, Tmem143, Rmnd5b, Dtnb, Sprr1a, Vamp2, Rassf7, Snrnp35, Opn1sw, Cnbp, Gpx1, Itgbl1, Nipsnap2, Capn2, Adgrf3,
Dse, Tomm20, Ccdc18, Snn, Stag2, S1pr1, Zfp534, Rdh1, Katnal1, Nfatc2ip, Traj13, Uvrag, Psme1, Ccdc59, St3gal1, Lyrm2, Tmem191, Rabepk, Pcf11, Tmem192, Bst1, Baz1a, Rps13, Nppb, Ccdc157,
Fto, Snx10, Trim16, Tubd1, Rbmx, Apoc3, Crip2, P4ha2, Cspp1, Dpep2, Tmcc3, Fbxo22, Mea1, Enah, Zfp558, A830005F24Rik, St14, Kcnj2, Smad6, Tacc2, Epha3, Naa25, Il1f10, Slc12a6, Acaa2,
Nenf, Rnaseh2a, Smg9, Igsf9, Borcs6, Ttc13, Slc4a1ap, Akap7, Miip, Foxh1, Paics, Ppil4, Ccdc182, Sra1, Ighmbp2, Riok2, Dusp19, C1qtnf1, Kifap3, Ankrd42, Nrip1, Dusp12, Dgke, Wiz, Cops7a,
Tep1, Ninj2, Dnajc19, Ddx6, Mphosph10, Kat7, Styk1, H2bc7, Phldb2, Pygo2, Rbms2, Hmbox1, Ncapd2, Metap2, Dpm1, Gm826, Ppp3ca, Sdhaf3, Atp2a2, Emc9, Flt3l, Slc25a45, Lrrk2, Mlf2, Pgrmc2,
Ints2, Rbm3, Tfpi, Hmgb1, Rgs3, Lgals7, Ucp2, Nub1, Fgd6, Med15, Serpinb6a, Crip1, Lce1f, Bmpr1a, Tfeb, Fam3a, St7, Tbrg1, Cplx3, Rcc2, Il1r2, Klk1b5, Ifitm7, Tex30, Il6ra,
Cirbp, Cnih4, Rnf44, Slc13a2, Phrf1, Slc23a4, Pigo, Ttll8, Gcnt1, Grb2, Fdx1, Ccz1, Pgs1, Nckap1, Manba, Scnn1g, Gid4, Ttc21b, Efcab7, Mrpl54, Prokr1, Stk33, Lfng, Hspe1, Cerk,
Ube2l3, Adat3, Impa2, Slc15a4, Tmem176a, Smim22, Mfsd1, Pmch, Ppm1l, Insm2, Otud5, Cacna1d, Pum3, Phb2, Man2a1, Fer1l5, Odr4, Dctn6, Prr13, Mrpl10, Sgcg, Zc3h12a, B4galnt3, Immp1l, Cops2,
Tmem123, Cntnap5b, Atp6v0a4, Hook1, Ppp1r16a, Tor1b, Lias, Ift22, Cutc, Pnliprp1, Irx2, Aldh7a1, Cep170, Crispld2, Nsun4, Leap2, Ube2v1, Bmper, Aasdh, Rsrp1, Cul9, Lgsn, Rpl38, Slc25a51, Tbcel,
Mrpl48, Gm28043, Pkia, Dhrs3, Cbx8, B4galt5, Polg, Gabpb2, Zfp672, Csnk1g2, Dlg4, Snrpd3, Atn1, Slc39a14, Scp2, Snurf, Cep104, Enkd1, Cdc25a, Prdm2, Erp27, Mllt11, Pik3ip1, Kdm8, Plac8,
Srsf10, Sarnp, Foxo3, 1700064H15Rik, Ccdc112, 2310034G01Rik, Rapgef6, Nme4, Gss, Paqr4, Ttc27, A630095N17Rik, Smox, Tmem267, Slc7a1, Tax1bp1, Rbm4b, Afg3l1, Defa29, Rest, Tjp1, Pik3ap1, Eif1ad, Pold1, Pik3r2,
Bap1, Flad1, Hrh2, Isoc1, Sec31a, Cd82, Agbl1, Zfp935, Atg9b, Ppib, Mllt3, Tssk4, Zbtb7c, Lamtor2, Ets2, Sec11a, Znhit3, Klf13, Isx, Acss1, Tex29, Hprt1, Gm5148, Rrp1, Soat2,
Sec11c, Cdc6, Gapdh, Ankrd17, Hps1, Npc2, Ctse, Mrpl36, Serpinb5, Clcn3, Atp7b, Snrnp27, Cxcl3, Rnf145, Hspa4l, Slc25a22, Cyb5r3, Tmco4, Mmadhc, Trp53rka, Fancc, Fam227a, Anp32a, Map1lc3a, Errfi1,
Alg2, Cct4, Dennd2c, Aff1, G430095P16Rik, Zfp989, Mrgpra3, Serpinb8, Brd1, Mfge8, Traj15, Ano7, Chac2, Amn1, Cnot3, Ino80d, Rab40c, Flnc, Nek6, Agap3, Hsbp1, Paox, Tent4b, Mfn1, Cgref1,
Rpl39, Chd9, Itpr1, Cndp2, Ablim1, Fxyd1, Cebpb, Mbd6, Znfx1, Armc6, Atic, Nacad, Mpp1, Fnbp1l, Kansl1, Raf1, Bin2, Pglyrp3, Trps1, Crocc, Gpatch1, Brip1, Btn1a1, Wdr47, Dexi,
Zc3h15, Nlk, Clip1, Thada, Zc3hc1, Nsun3, Psph, Dbt, Pigw, Mxi1, Tango6, Plagl2, Inppl1, Rin3, Rras, Slc35e3, Msh3, Kri1, Eng, Glod4, Rnf150, Zfp597, Slc35e1, Apol7a, Gpbp1,
Siva1, Pfkfb2, Rps10, Lsm8, Sphk1, Tceal8, Tgfbrap1, Serinc2, Ufd1, Pdp2, Rreb1, Nup54, A630076J17Rik, Slc25a46, Zbtb34, Gabbr1, Dcaf11, Eef1a1, Maml3, Tmbim4, Xpnpep1, B3gnt8, Dedd2, Tanc1, Rprm,
Igtp, Pcdh1, Gigyf2, Dnaja1, Zfp369, Zfp747, Zfp771, Zscan2, Ppan, Lrp1, Zfp444, Lamtor1, Arhgap27, Atp8b4, Syngr1, Zfp787, Sack1f, Rab8b, Rbm22, Ccny, Ktn1, Cpb1, Bola2, Utp3, Ptgs2,
Ephx1, Nqo2, Huwe1, Pigb, Ndufa6, Mitf, Acin1, Dync2li1, Grb7, Scpep1, Haus8, Slc25a19, Mrps7, Bcl2l13, Ift25, Krt71, Krt16, Wdr37, Rubcn, Rfwd3, Tmem176b, Adrb2, 2010109A12Rik, Slc46a3, Asgr1,
Ankrd40, Vrk2, Ntf5, Snd1, Usp50, Zfp961, Slc25a17, Dph5, Atf7, Cdc45, Gem, Tlcd1, Map1b, Tesk1, Ppp1r15a, Cabyr, Atp8b2, Sec24a, Clec18a, Nfatc4, Gpr19, Snx27, Atxn1l, Krtap4-8, Fancg,
Usp48, Lin52, Mbnl1, Chd4, Nup153, Erbin, Mtfr1l, Tmem86b, Dab2, Sack1a, Tmem201, Psmd11, Hemk1, Spty2d1, Dkkl1, Upf3a, Ap4e1, Tns3, Klk8, Ddx56, Nudt1, Meaf6, Glud1, Tnfaip1, Rogdi,
Kctd8, Cfap45, Coil, Kxd1, Ube2j2, Auh, Zcchc14, Gtf2e2, Hoxb9, Rack1, Ttbk2, Pla2g1b, Gm26938, Taar7f, Tln1, Kif21a, Slc12a2, Faf2, Lpar6, E2f8, Golph3, Prr14l, Gas2, Slc16a3, Lyrm1,
Rab5c, Fech, Gna15, Popdc2, Aph1a, Impa1, Chid1, Hdac6, Cnpy3, Ext1, Atraid, Vps13d, Cfap69, Zfp27, Dram2, Atpaf1, Nkain1, Kank3, Mpzl3, Rundc3a, Pus3, Zfp39, Foxp1, Hcfc2, Septin10,
Hck, Creld2, Dennd11, Sox6, Clca4b, Washc4, Nectin2, Ubc, Mrpl55, Arrdc4, Nfe2l1, Casz1, Gsta3, Isca2, Ergic3, Sinhcaf, Ext2, Mterf4, Mtg2, Mfsd8, Socs1, Atpsckmt, Cyp11b1, Nf1, Zranb2,
Csgalnact2, Rbbp5, Cers4, Mdh1b, Fam8a1, Mogat2, Cavin1, Cuedc1, Ddx27, Pdxp, Mtr, Ankrd10, Rgs6, Hoxc6, Uck2, Smim11, Mob4, Cdc42ep1, Cdk2ap1, Polr2m, Tmem94, Mnmip1, Fcrl1, Pi4kb, Unc93a,
Cdc34, Patz1, Zfp280b, Hcfc1r1, Lpp, Rnf220, Naa35, Mgst3, Thra, Bcl2l1, Rbpjl, Prdx2, Akt2, Mink1, Ces1e, Id3, Megf9, Slc19a2, Pdhb, Tzmp1, Ip6k2, Adap1, Polr2a, Steap1, Clasp1,
Ccdc181, Egf, Tesmin, Pou2f1, Aldh3a2, Rbpms, Taco1, Tmpo, Rara, Dnajb5, Lzts2, Gpn2, Pkd2l1, Abhd4, Npm1, Colgalt1, Kctd10, Fryl, Cyp1a1, Klf3, Rnf6, Ssh3, Mcm7, Fbxw5, Alpk1,
Cwc27, Lpcat1, Hnrnpa2b1, Cnot6, Fbxw9, Fgd3, Mettl25, Rps3a1, Zfp526, Ccdc97, Slc5a3, Zcchc9, Micos10, Nr2f2, Tmc4, Pcca, Src, Yeats4, Dnajc3, Helz, Plin4, Itga3, Glipr1, Mrpl35, Comt,
Ino80b, Mrps27, Dusp14, Plekhg5, Pou5f1, H2ac7, Derl2, Pop7, Klhl20, Borcs5, Pwwp2b, Mark2, Grk4, Arid1b, 1810062G17Rik, Top2b, Eva1c, Cep290, Plch2, Fgf2, Ybx3, Spink4, Ptpn3, Bicdl1, Zfp568,
Tgfb1, Cimap2, Ccng2, Aadac, Tub, Rnf19a, Ramacl, Mki67, Slc25a28, Utp14b, Dhrs9, Ndufs7, Mcat, Vamp4, Zbtb7a, Pcnp, Ctnnd1, Mfsd2b, Polr1a, Serpinb9c, Slc25a1, Hmgn1, Zfx, Phlpp1, Zfp365,
Hmgxb4, Capza2, Pik3cd, Pcx, Det1, Mrpl39, Nfil3, Trdmt1, Nono, Atxn2l, Scml4, Dnaja4, Wfs1, Xrcc6, Pi4ka, Tpsg1, Per1, Gsdma, C1galt1, Ccl27a, Dnajb1, Anxa5, Shmt1, Tm6sf2, Pdhx,
Krtap4-16, Elapor1, Cpe, Lemd2, H1f4, Mcm3ap, Khsrp, Ints9, Nol11, H2ac25, Trrap, Sap30, Arvcf, Fbxw4, Nsrp1, Eif4b, Pot1b, Ttc7b, Tiam1, Eif3c, Abl1, Celf2, Clec2g, Prkab1, Klhdc2,
Pgap2, Tnks2, Hap1, Vezt, Csde1, Bloc1s1, Zdhhc17, Ccm2, Adam17, Ppp2r2d, Shc1, Thap7, Cabin1, Naa20, Scaf8, Park7, Slc29a1, Rps28, Zfp609, Ccdc63, Rassf1, Ppm1a, Dap3, Gap43, Zfp36l2,
Cyp46a1, N4bp2l1, Rictor, Klb, Hikeshi, Scamp4, C1d, Ngf, Dmxl2, Cfap20dc, Cdc14a, Ublcp1, Tex261, Fbxo36, Rfc3, Ampd2, Ggct, Adprm, Insm1, Marf1, Zfp607b, Smarcd2, Wsb1, Ube2z, Ccdc88a,
Arhgap30, Ezh2, Tiprl, Eef1akmt3, A2ml1, Taf6l, Plk1, Degs1, Popdc3, Ctla2a, Zfp398, Prkaa1, Rxylt1, Thoc1, Mfsd6, Micall2, Hoxa4, Zfp738, Igkv1-110, Rfx7, Prpf40b, Slc6a16, Eif4a3, Mrpl34, Nudt17,
Crbn, Donson, Zc3h18, Mphosph9, Cox15, Cflar, Ech1, Amd1, Oscp1, Decr2, Ttc6, Riox2, Rsl24d1, Wrap53, Or5ac23, Lamc2, Emc3, Gstm6, Tuba1b, Ticam1, Hipk1, Rpl3, Pgap3, Kdg4, Ccser1,
Zrsr2-ps1, Ppp6c, Smc5, Nsa2, Slc25a36, Muc4, Capn1, Fance, Pum2, Dop1b, Fbxo15, H2ac13, Sall4, Star, Zfp362, Jmjd1c, Mlkl, Mrpl1, Fam162a, Apbb3, Atp5po, Cxxc4, Cmip, H2-T24, Pramel7,
Fry, Chchd3, Exosc4, Entpd8, Pan3, D930048N14Rik, Arhgap28, Tapbpl, Cdon, Col11a2, Pdk2, Pafah1b2, Bcas3, E2f3, Ormdl3, Azin1, Eri3, Atp6v1c1, S100a14, Fbxo4, Manbal, Fis1, C9, Maoa, St8sia4,
Adamtsl4, Lcp1, Lrrc8d, Lsr, Tusc2, N4bp3, Akr1b10, Trim17, Iffo2, Grik3, Ppp1r10, Pogz, Zfp988, Pdik1l, Cmtr1, Zp1, Apobec1, Gnb1l, Srrm1, Bcl2l15, Stk32b, Cox7a2, Oacyl, Rfx1, Stk38l,
Dgcr8, Igfbp4, Spdef, Gorasp2, Col23a1, Rassf5, Nat8f1, Wfdc9, Stambpl1, Cav1, Snx18, Spata4, Mlst8, Mccc2, Rsl1d1, Slc66a2, Traj32, Snx14, Rdh16, Rnf11, Gm10644, Scnm1, Stau1, Gnat2, Igsf9b,
Trim30b, Apba3, Rpl8, Lim2, Sdf2l1, Commd1, Rnf170, Trim59, Erh, Lamb3, Atp8a2, Trp53rkb, Tspyl3, Uba52, Mdm2, Lrba, Sprr2j-ps, Fkbp1a, Nipal2, Hnrnph1, Abhd16a, Zfp395, Abcc2, Selp, Ctsz,
Tcf4, Prnp, Sardh, Mdc1, Zfp54, Eno4, Nop9, Txnl4b, Spred2, Herc1, Sema3c, Wdr77, Nfs1, Vasn, Cldn2, Kctd20, Ubr3, Mknk2, Ppm1k, Gm5447, Resf1, Card14, Mgst1, Gng10, Rsrc1,
Ggt7, Vdr, Srf, Edaradd, Hus1, Vkorc1l1, Fzr1, Atp5mc3, Calr, Golga2, Ireb2, Tmub2, Amigo2, Crb3, Mrps18c, Inpp1, Stox2, Morf4l2, Zfp563, 4933427D14Rik, Luc7l, Tlcd3a, Gpat3, Slc22a5, Map2k7,
Psmd12, Tube1, Mgat4b, Runx1t1, Ctdnep1, Ank3, Shank2, Tm4sf5, Sprr2f, B230217C12Rik, Hnrnpr, Ddx39b, Ctu1, Fcsk, Actn3, Rsl1, Lsm5, Zbtb40, Sypl1, Arl14, Lsm4, Lats2, Gm14403, Srrm3, Snai1,
Tle6, Slc16a1, Copg2, Bms1, B4galt3, Map2k4, Baiap3, Ost4, Slc16a9, Nfyc, Zfp661, Harbi1, Lyar, Rpl37, Sacs, Smchd1, Rabac1, Gadd45a, Arl16, Mast4, Nufip2, Gnai2, Onecut1, Slco1a7, Tfe3,
Tead3, Taf3, Kdm3b, Il4i1, Alyref, Usp35, Fbxo32, Tmem175, Tent4a, Rigi, Sdccag8, Sox13, Abcb8, Mtmr14, Rragc, Wbp1, Tnpo3, Hyi, Dsc2, Polr1b, Lrtm2, Mcee, Natd1, B3gnt7, Fbxl14,
Vamp5, Ccdc50, Sf3a3, Trib3, Pmvk, Cars1, Lonp2, Hnrnpu, Snrnp200, Hgfac, Slc35b1, Prr18, Aldh1a1, Gemin7, Bbof1, Mkks, Arg2, Gak, Vta1, Dynlt4, Arl4c, Lpin2, Ep300, Cfap210, Hip1,
Cfap54, Rbbp8, Gm21738, Cxcr2, Xndc1, Atad2, Myocos, Pla2g15, Gabarapl2, Arhgap21, Exd1, Lpar2, Hook3, Zfp784, Timm29, Mpzl2, Parva, Cfap52, Vmp1, Gm21974, Lin37, Fam43a, Pmepa1, Tnc, Hormad2,
Ift74, Vash2, Echdc3, Cltc, Emg1, Smarcad1, Ocel1, Pkmyt1, Rpl26, Pde1a, Zfp946, Zfas1, Pigf, Elf3, Pkp3, Myl3, Nod2, Smim12, Lcmt1, Nudt22, Vegfa, Rmi1, Tshz1, Tradd, Zfp729a,
Arl6ip5, Zfp608, Primpol, Slc7a11, Grcc10, Upp1, Piezo1, Tmem127, Rpl10a, Card10, Cbr2, Dusp18, Prdm6, Prkacb, Tcaf2, Myef2, Ntpcr, Azi2, Tmtc3, Rce1, Ric8a, Ywhab, Mul1, Rin1, Ptpn11,
Me2, Tacc3, Sema4d, Mrps14, Foxn1, Syncrip, Ece1, Zfp324, Tmem41b, Sco1, Phax, Stfa3, Nav3, Elovl1, Tprg1l, Apod, Lrrc56, Scmh1, Slc22a23, Kcnv2, Ttll13, Pds5b, Efhd1, Oaz1, Irgm1,
Fcmr, Dot1l, Spink1, Snx33, Mfsd2a, Mrpl3, Wasf1, Diaph1, Dhx15, Lrrc8c, Tfap4, Sbds, Rag2, Rnft2, Usp46, Tipin, Tspan1, Ppp4r3b, Hmgcs2, Clec2d, Tyw1, Fubp1, Heatr3, Tmem17, Edc4,
Crls1, Trib1, Slc6a12, E2f6, Lrrc40, Rps20, Frs2, Fam117a, Sprr5, Zfp595, Etfb, Adgrl2, Grhl2, Gsk3a, Ppp1r13l, Ctrb1, Agpat2, Cdk5r2, Polk, Sart3, Tcf25, Rapgef1, Man2c1, Sult2b1, Zfp407,
Trpm8, Gm28036, Zbed6, Furin, Rcbtb1, Rbm41, Rrp15, Mapk7, Kpna7, Mboat1, Mmp14, Slc6a21, Aacs, Hes1, Wasf2, Myl7, Mrps31, Ubqln2, Thap1, Elf2, Ndrg3, Dclk1, Plekhg2, Ap1m1, Igkj5,
Nthl1, Snapc1, Traj29, Ripk4, Psme3, Ptrh1, Rps17, D16Ertd472e, Glce, Rfc4, Hif1a, Arsa, Rab13, Ift172, Rai1, Kcnc2, Slc16a6, Rmnd5a, Ddhd2, Nr1h4, Sertad1, Mfap5, Heatr6, Slco4c1, Mios,
Aurkaip1, Liph, Or2y6, Srek1ip1, Zfp992, Cdc42bpb, Zyx, Cyb5d1, Rpain, Emc7, Ces2f, Ccdc124, Anapc11, Cyb561d1, Specc1, Dhrs7b, Taok3, Washc2, Ndufb5, Atg4b, Sh3d19, Usf2, Gtf2a2, Acad11, Ift54,
Xpc, Alkbh3, Rpf1, Gpx5, Slitrk6, Ric1, Coq8b, Bcam, Kcnab1, Shld1, Trmo, Tanc2, Mrps35, Vars1, Samd9l, Zkscan3, Pcmtd1, Exoc2, C130050O18Rik, Plekha8, Yipf2, Lama4, Crebrf, Brwd1, Sbf2,
Eif2b1, Krt80, Bhmt2, Dcp2, H3c2, Ankle2, Abcc4, Fubp3, Rpl23a, Usp34, Mphosph6, Naa30, Ca9, Rnf167, Arrdc2, Zfp710, Zfp574, Nedd4l, Dtl, Arl6ip6, Sugt1, Arap1, Mettl28, Plk3, Kif1c,
Mkrn2os, Fbxl9, Prpf6, Zfp987, Mutyh, Map4k3, Kat2b, Wnt7b, Btbd19, Dnai7, Tmem140, Hyal2, Calm1, Mroh6, Rad23b, Fam168b, Mmd, Fut10, Csnk1g3, Cdc16, Prps1, Mrpl20, Ociad1, Ralgds, Top2a,
Tmx4, Sox9, Nudt18, Gabarapl1, Ahcyl1, Pitrm1, Apex1, Gpc1, Mogs, Myo6, Irgm2, Amotl2, Trim37, Kctd2, Rin2, Lipm, Tram2, Susd1, Zpr1, Zfp777, Zfp866, Dad1, Hypk, Fbln2, Galr2,
Klhdc8b, Rnmt, Nacc1, Pex11a, Rbl2, Pogk, Ago2, Top1mt, Iqce, Hnrnpll, Tra2a, Tmem183a, Mettl17, Slc6a19, Serpinh1, Atpaf2, Sulf1, Zbtb12, Smg5, Vps35l, Dclk2, Chfr, Hnf1b, Mterf3, Slx4ip,
Zfp667, Naf1, Ugt2b35, Prdm10, Rpl12, Wdr41, Caln1, Mtm1, Eif5a, Gmds, Ccne2, H2ac6, Cyp1b1, Rnf8, Timcc, Rabgef1, Rps6ka3, Lpcat3, Wls, Rmc1, Gpr15lg, Alg11, Plat, Ift46, Fbf1,
Fa2h, Sprr1b, Cd47, Cel, Mef2d, Steap2, Bet1, Zfp976, Amfr, Sugct, Rpl18, Wdr5, Fbl, Arhgef10, Qser1, Gsto2, Rap1b, Cpeb2, Rb1cc1, Rabl6, Cul1, 2810408A11Rik, Ndufa9, Eif2ak1, Ankrd50,
Vwf, Sumf1, Lcorl, Qrich1, Rabgap1l, Lat2, Eif4ebp2, Kctd3, Irf9, Pfkm, Arv1, Ctcf, Hsph1, Ciao1, Prkar1a, Pcmt1, Gm20479, Thumpd1, Psme3ip1, Fam216a, Chaf1b, Zfp879, Aldh4a1, Foxm1, H3-3a,
Magi1, Tnrc18, Hras, Rab31, Mpnd, Fam110a, Bcat2, Srgap2, Lrrc49, Slc52a3, Pfdn6, Ssr1, Krt27, Fmc1, Cenpu, Zfp74, Galnt1, Pgm2l1, Fgd1, Slc26a11, Plk2, Nup88, Hspg2, Rusf1, Rad54l2,
Col22a1, Hscb, Atl2, Qsox1, Rpl36a, Pprc1, Atp1b1, Opa1, Trpm7, Lrrc46, Cdca2, Ces2g, Lmf1, Ssc4d, Gdf2, Nckipsd, Pdxdc1, Trp53, Krt14, Orc1, Ankrd39, Prelid2, Casp2, Egr3, Trmt2a,
Gpr108, Lamp1, Foxj2, Rab5b, Dhrs13, Sorbs3, Usp12, Arrdc3, Med6, Mrpl40, Prkx, Txndc12, Zc3h6, Vmn1r21, Ndufb11b, Pdia4, Cdk19, Fkbp9, Czib, Polr3c, Uvssa, Trir, Hdlbp, Neu1, Ppp1r14a,
Asb3, Nicn1, Tmem131, Mars1, Ddx24, Mrm2, Fbxo7, Cog6, Gm28042, Dapk3, Sec13, 2310022A10Rik, Agtpbp1, Zmym6, Clcn7, Oprl1, Cdca4, Il23a, Csf2, Ssbp3, Ndufs2, Map3k12, Rps26, Ccdc137, Vps4b,
Erbb3, Ythdf2, Zbtb7b, Zmynd15, Lsm3, Sgcd, Klhl26, Prc1, Gabarap, Zcwpw1, Met, Ercc5, Pepf, Pbld2, Kntc1, Ugp2, Ralgps2, Arhgap23, Actn1, Gm20403, Zfp493, Fgfr3, Esrra, Sugp1, Psap,
Clptm1, Med8, Plet1, Bhlhe40, Atf4, Fgfr2, Mrpl2, Unc45a, Pwwp3a, Rcan2, Nck2, Setd6, Golga7, Scamp2, Spon1, Phlda3, Fundc2, Ubtd1, Fxyd4, Acbd3, Ccdc71l, Or5m13, Gm29394, Arid4b, Sertad2,
Slc25a35, Clk4, Slc10a3, Csnk2b, Arfip2, Cep41, Mfap3l, Tmem131l, Guf1, Sh3tc2, Cdiptos, Creb3l3, Olfm2, Kansl3, Dnajc22, Tppp3, Lig1, Ace, Slc39a4, Dnm1l, Sash1, Frs3, Trmu, Pafah2, Tcte2,
Rps5, Tubgcp2, H1f3, Dcaf10, Pikfyve, Tbc1d15, Xiap, Pthlh, Ccdc85c, Hmgcs1, Pgghg, Fbxo24, Defb36, Brpf1, Slu7, Cryzl1, Ino80, Papolg, Mlph, Hspb2, Nprl3, Cdkn1b, Pdia5, Lce1a1, Flrt2,
Adck2, Hirip3, Tnpo1, Slc25a33, Acsl6, Anxa8, Mlec, Slc7a5, Ogt, Josd1, Tmem79, Rimklb, Gm21411, Svil, Fbxo42, Ell, Tsc22d1, Inka1, Ing1, Mknk1, Dcaf6, Caprin2, Prag1, Cyp2j9, Scoc,
Zmym4, Utp25, Krtap2-20, Osbp, Epb41l4a, Rbms1, Crot, Creb3, Asrgl1, Lrrc2, Sufu, Rbms3, Nt5dc3, Pcnx3, Gm5113, Scaf1, Septin9, Bet1l, Khk, Senp3, Ciao3, Ndufs3, Zfp91, Cdcp1, Gm29427,
Traj28, Ehf, Me1, Rps6ka1, Zfp62, Ythdf1, Dis3, Tbc1d5, Zfp410, Tgfb2, Ccdc57, Sfta2, Pnrc1, Rbm42, Tbkbp1, Hnrnpab, Spink5, Med21, Fkbp4, Cldn7, Fyb1, Scai, Stip1, Get3, Wnt7a,
Hbp1, Atp5mg, Chkb, Zkscan16, Sh3bp1, Plin2, Zfp867, Acacb, Tma16, Zfp707, Tp63, Cebpa, Med25, Zfp532, Letmd1, Prep, Selenom, Myom3, Mycbpap, Ube2v2, Angel2, Nlrx1, Ubn2, Camkmt, Ankhd1,
Rnf169, Zmiz1, Lrrc10, Dmpk, Xtbd1, Sowahc, Gm28041, Mfap3, Milr1, Pcdhb16, Tmx2, Otud7b, Tmem9, Uprt, Unc5b, Rnf185, Kcp, Paxbp1, Agpat4, Abcc6, Eif5, Ube2d3, Ggta1, Hacd3, Atp11a,
Zc3h7a, Palmd, Snapin, Ciapin1, Gas2l3, Ncoa2, B3gnt5, Pvr, Actr1a, Pcbp2, Mybl2, Ifnk, Catsper2, Dhx30, Gfus, Pfdn1, Bdp1, Scd2, Adgrg1, Arnt, Adcy6, Hmgcr, Wwc1, Naxd, Srrt,
Als2, Rars2, Rbm47, Casd1, Dynll2, Golt1b, Hrh1, P3h4, Mindy3, Gm20422, Tars1, Krt36, Kcnip3, Rhobtb1, Aanat, Ing4, Zswim9, Fntb, Xylt1, Mttp, Arhgef1, Zfp560, Zbtb38, Prom2, Gm28047,
F8, Klk1, Rbm34, Lpar1, Elapor2, Bzw1, C2cd5, Hoxa11, Nras, Slc31a1, Alad, Supt5, Plb1, Kbtbd7, Flot1, Cct5, Usp16, Rusc2, Sack1h, Cdhr4, Mpig6b, Yjefn3, Naaladl1, Cebpz, Arsg,
Orc5, Atg10, B3gnt9, Tecr, Zzz3, Gsdmd, Unc13d, Ypel3, Rps19, Ttc16, H2az2, Fam89b, Erlec1, Insig2, Ttf1, Cx3cl1, Dbn1, Spaca6, Gm7008, Sars1, Dnah6, Pla2g6, Creb5, Esp1, Crim1,
Acvr2a, Slc11a1, Rapgef2, Xpnpep3, Nsmce4a, Slc5a6, Alms1, Cdpf1, Tspan8, Pole, Eif3a, Ncapg2, Cluh, Mafg, Smg7, Mob1a, Pold3, Eif2ak2, Lysmd1, Fyttd1, Nkapl, Zfp764l1, Mpdz, Ap3m1, Ing2,
Ubl7, Rxfp3, Mapt, Kti12, Got1, Gse1, Mcemp1, Adpgk, Lypd3, Rbks, Wdr91, Pam, Zfp260, Poc1a, Cyp39a1, Itpr3, Xpa, Tmed2, Smyd5, Asf1b, Asb6, Pigp, Mroh2a, Cnppd1, Trim44,
Rab17, Hsp90aa1, Utp18, Cstdc6, Asf1a, Zbtb39, Xab2, Ednra, Elovl6, Ostm1, Plp2, 6030498E09Rik, Sfxn5, Frg2f1, Ttc3, Setd7, Tmem95, Glcci1, Cmklr1, Dnajc21, Eif4enif1, Rnaseh2b, Dcp1b, Ppp1r9b, Asah1,
Secisbp2l, Mtdh, Birc3, Parp12, Rab6a, Tbp, Itpr2, Dido1, Llgl2, Ly6g6e, Pkig, Fshb, Ankle1, Cyp2s1, Smap1, Srrm4, Nr6a1, Dll1, Steap3, Slc4a7, Dek, Slc25a23, Zfp975, Tgm4, Zzef1
